# succinate-coa ligase complex

Organism: Homo sapiens
Source: Harmonizome dataset COMPARTMENTS Text-mining Protein Localization Evidence Scores
Set type: cellular component
Association: protein-cellular component associations from automated text-mining of biomedical literature
Measurement: association by text-mining

A heterodimeric enzyme complex, usually composed of an alpha and beta chain. Functions in the TCA cycle, hydrolyzing succinyl-CoA into succinate and CoA, thereby forming ATP or GTP. (Gene Ontology, GO_0042709)

Genes (20):
SUCLA2, NARS1, ETF1, POLG2, NADK, SUCLG1, SNX9, SLC25A4, HSP90AB1, RRM2B, AARS1, MPV17, TPM2, DGUOK, MMD, TYMP, TWNK, SUCLG2, POLG, FGF2
